Relations of Homo sapiens OLR1 in curated interaction databases, through Pathway Commons

OLR1 interacts with CCT3 (IntAct) [PMID 24846140]; CCT4 (IntAct) [PMID 24846140]; CCT6A (IntAct) [PMID 24846140]; CCT7 (IntAct) [PMID 24846140]; CDC42 (BioGRID) [PMID 31871319]; DSCR9 (IntAct) [PMID 35914814]; DUSP6 (BioGRID) [PMID 12857870]; EEA1 (IntAct) [PMID 24846140]; ELAVL1 (BioGRID) [PMID 19322201]; EZH2 (BioGRID) [PMID 36517590]; F5 (IntAct/BioGRID) [PMID 28514442, 33961781]; FBXL17 (BioGRID) [PMID 31560077]; HRAS (BioGRID) [PMID 30639242]; HSPA1L (IntAct) [PMID 15792802]; HSPA4 (HPRD) [PMID 15792802]; HUNK (IntAct) [PMID 35914814]; KRAS (BioGRID) [PMID 30639242]; M6PR (IntAct) [PMID 24846140]; PHLPP1 (BioGRID) [PMID 33397691]; RAC1 (BioGRID) [PMID 31871319]; RAC2 (BioGRID) [PMID 31871319]; RAC3 (BioGRID) [PMID 31871319]; RHOA (BioGRID) [PMID 31871319]; RHOB (BioGRID) [PMID 31871319]; RHOC (BioGRID) [PMID 31871319].
OLR1 interacts with RHOF (BioGRID) [PMID 31871319]; RHOG (BioGRID) [PMID 31871319]; RHOH (BioGRID) [PMID 31871319]; RHOJ (BioGRID) [PMID 31871319]; RHOQ (BioGRID) [PMID 31871319]; RHOU (BioGRID) [PMID 31871319]; RHOV (BioGRID) [PMID 31871319]; RND2 (BioGRID) [PMID 31871319]; RND3 (BioGRID) [PMID 31871319]; SYVN1 (BioGRID) [PMID 32308114]; TCP1 (IntAct) [PMID 24846140].